# positive regulation of DNA replication

Organism: Mus musculus
Source: miEAA, miRPathDB GO Biological process mature

microRNAs (5):
- mmu-miR-142a-5p
- mmu-miR-186-5p
- mmu-miR-1a-3p
- mmu-miR-206-3p
- mmu-miR-222-3p
